# external genitalia morphogenesis (GO:0035261)

Organism: Mus musculus
Source: miEAA, GO Annotations indirect mature

microRNAs (3):
mmu-miR-183-5p, mmu-miR-19a-3p, mmu-miR-30e-5p
